Organism: Saccharomyces cerevisiae S288C
Source: Saccharomyces Genome Database phenotype annotations

Genes whose perturbation gives this phenotype (1):
- RSP5 (NEDD4 family E3 ubiquitin-protein ligase): reduction of function, classical genetics PMID:29106511

Phenotype: resistance to chemicals: decreased (potassium acetate)
Parent terms: is a resistance to chemicals: decreased
